GO term: TRAPPIII protein complex
Species: Drosophila melanogaster
Database: Gene Ontology annotations
Description: A complex that functions in anterograde transport at the Golgi and also regulates autophagy. In yeast it includes at least the following subunits: Bet3 (as homodimer), Bet5, Trs20, Trs23, Trs31, Trs33, Trs85. TRAPPIII may include further, as yet undescribed, proteins.
Identifier: GO:1990072
Parent terms: is a TRAPP complex; part of Golgi apparatus
Aspect: cellular component
Evidence codes: IBA biological aspect of ancestor; IDA direct assay; IPI physical interaction

Genes annotated directly (11):
- Trs23 (TRAPP subunit 23): part of, IDA PMID:29273580; IPI PMID:29273580
- Trs33 (TRAPP subunit 33): part of, IDA PMID:29273580; IPI PMID:29273580
- gry (gryzun): part of, IDA PMID:29273580; IPI PMID:29273580
- Bet5 (Blocked early in transport 5): part of, IDA PMID:29273580; IPI PMID:29273580; IBA
- l(3)76BDm (lethal (3) 76BDm): part of, IDA PMID:29273580; IPI PMID:29273580; IBA
- CG4953 (uncharacterized protein): part of, IDA PMID:29273580; IPI PMID:29273580; IBA
- Trs20 (TRAPP subunit 20): part of, IDA PMID:29273580; IPI PMID:29273580
- CG9067 (uncharacterized protein): part of, IDA PMID:29273580; IPI PMID:29273580
- Bet3 (Blocked early in transport 3): part of, IDA PMID:29273580; IPI PMID:29273580
- Trs31 (TRAPP subunit 31): part of, IDA PMID:29273580; IPI PMID:29273580; IBA
- CG11396 (uncharacterized protein): part of, IDA PMID:29273580; IPI PMID:29273580
